extrinsic apoptotic signaling pathway
Gallus gallus, Gene Ontology annotations

The series of molecular signals in which a signal is conveyed from the cell surface to trigger the apoptotic death of a cell. The pathway starts with either a ligand binding to a cell surface receptor, or a ligand being withdrawn from a cell surface receptor (e.g. in the case of signaling by dependence receptors), and ends when the execution phase of apoptosis is triggered.

Identifier: GO:0097191
Synonyms: extrinsic apoptotic pathway; extrinsic apoptotic signalling pathway
Parent terms: is a cell surface receptor signaling pathway; is a apoptotic signaling pathway
Child terms with annotated genes: extrinsic apoptotic signaling pathway via death domain receptors (13); death-inducing signaling complex assembly (1); extrinsic apoptotic signaling pathway in absence of ligand (10); fibroblast growth factor receptor apoptotic signaling pathway (1); B cell receptor apoptotic signaling pathway (1)
Aspect: biological process
Evidence codes: IBA biological aspect of ancestor; IEA electronic annotation; ISA sequence alignment; ISS sequence or structural similarity

Genes annotated directly (5):
- TGFB2 (transforming growth factor beta 2): involved in, ISS; IEA; ISA PMID:10401723
- TRADD (TNFRSF1A associated via death domain): involved in, IBA; IEA
- FADD (Fas associated via death domain): involved in, IBA; IEA
- TNFRSF1B (TNF receptor superfamily member 1B): involved in, IBA
- SIVA1 (SIVA1 apoptosis inducing factor): involved in, IBA; IEA

Genes annotated directly: involved in, IEA (10):
FASLG, MLLT11, FAS, INFG, ACVR1B, INHBA, NGFR, CASP8, RNF41, IL12A

Further genes annotated to more specific terms (20):
A0A8V0XAB0, A0A8V0ZC85, BAK1, BCL2, BCL2L1, BCL2L10, BLOC1S2, BOK, CASP2, CASP8AP2, DAB2IP, ERBB3, FGFR3, ITGAV, LOC378902, MCL1, NFKBIZ, NGF, TNFRSF10B, TNFSF10
